# myosin heavy chain binding

Organism: Macaca mulatta
Source: Gene Ontology annotations
Aspect: molecular function
Evidence codes: IBA biological aspect of ancestor; IEA electronic annotation

Binding to a heavy chain of a myosin complex.

Genes annotated directly (5):
- MYL9 (myosin light chain 9): enables, IBA; IEA
- NKD2 (NKD inhibitor of WNT signaling pathway 2): enables, IEA
- CORO1A (coronin 1A): enables, IEA
- MYL12B (myosin light chain 12B): enables, IBA; IEA
- MYBPC3 (myosin binding protein C3): enables, IEA

Further genes annotated to more specific terms (2):
- LIMCH1 (LIM and calponin homology domains 1)
- SPTBN5 (spectrin beta, non-erythrocytic 5)

Identifier: GO:0032036
Parent terms: is a myosin binding
Child terms with annotated genes: myosin head/neck binding (1); myosin tail binding (1); myosin II heavy chain binding (1)
